Organism: Homo sapiens
Source: CellMarker 2.0
Tissue: Periodontium
Condition: normal

Marker genes (1):
- TRAC (T cell receptor alpha constant): experiment (PMID 35154475)

Cell type: T cell, Periodontium
Cell Ontology: CL:0000084
Papers: Single-cell RNA landscape of the osteoimmunology microenvironment in periodontitis. Theranostics 2022 (PMID 35154475)
